GPC3 (Homo sapiens): relations recorded in curated interaction databases

GPC3 interacts with AHCY (IntAct) [PMID 28877994]; APPL1 (IntAct/BioGRID) [PMID 23414517]; CAMKV (IntAct/BioGRID) [PMID 28514442, 33961781]; CANX (BioGRID) [PMID 33961781]; CCNF (BioGRID) [PMID 36114006]; CLEC12B (BioGRID) [PMID 33961781]; CLGN (BioGRID) [PMID 33961781]; COL20A1 (BioGRID) [PMID 33961781]; CTTN (IntAct) [PMID 28877994]; DAXX (BioGRID) [PMID 33961781]; DNAJC1 (BioGRID) [PMID 33961781]; DNASE1L1 (BioGRID) [PMID 33961781]; EMC4 (BioGRID) [PMID 33961781]; ENPP1 (BioGRID) [PMID 33961781]; FGF1 (IntAct/BioGRID) [PMID 28514442, 33961781]; FGF2 (BioGRID/HPRD) [PMID 12478660]; FGF4 (BioGRID) [PMID 33961781]; FOLR1 (BioGRID) [PMID 33961781]; GNPAT (BioGRID) [PMID 33961781]; GPIHBP1 (BioGRID) [PMID 33961781]; GPR183 (IntAct/BioGRID) [PMID 26186194, 28514442, 33961781]; HADHA (BioGRID) [PMID 33961781]; HDLBP (BioGRID) [PMID 36244648]; HMOX2 (BioGRID) [PMID 33961781]; HPN (BioGRID) [PMID 33961781].
GPC3 interacts with IGF2 (HPRD) [PMID 8589713]; ISLR (IntAct/BioGRID) [PMID 28514442]; KCTD10 (BioGRID) [PMID 31280863]; LIPG (IntAct/BioGRID) [PMID 28514442]; LLCFC1 (BioGRID) [PMID 33961781]; LMAN2 (IntAct/BioGRID) [PMID 26186194, 28514442, 33961781]; LRRTM2 (IntAct/BioGRID) [PMID 26186194, 28514442, 33961781]; LRRTM3 (BioGRID) [PMID 33961781]; LRRTM4 (BioGRID) [PMID 33961781]; MOXD1 (IntAct/BioGRID) [PMID 28514442]; MUL1 (BioGRID) [PMID 33961781]; NAPA (IntAct) [PMID 28877994]; NAPG (IntAct) [PMID 28877994]; NOG (BioGRID) [PMID 33961781]; NOTUM (IntAct/DIP) [PMID 25731175]; NPM1 (IntAct/BioGRID) [PMID 30021884]; NR2F2 (BioGRID) [PMID 33961781]; NRN1 (IntAct/BioGRID) [PMID 28514442]; NT5C3A (BioGRID) [PMID 33961781]; ODAPH (IntAct/BioGRID) [PMID 28514442, 33961781]; PARP16 (BioGRID) [PMID 33961781]; PCYOX1 (BioGRID) [PMID 33961781]; PDPK1 (IntAct/BioGRID) [PMID 32707033]; PHGDH (IntAct) [PMID 28877994]; PIP5K1A (IntAct/BioGRID) [PMID 26186194, 28514442].
GPC3 interacts with PLEKHA7 (IntAct) [PMID 28877994]; PRDM10 (BioGRID) [PMID 33961781]; PSCA (BioGRID) [PMID 33961781]; PTPRS (BioGRID) [PMID 25624497]; PYHIN1 (BioGRID) [PMID 28077445]; RAB34 (BioGRID) [PMID 33961781]; RAET1L (BioGRID) [PMID 33961781]; RAF1 (BioGRID) [PMID 36244648]; RAP1A (BioGRID) [PMID 33961781]; RARA (BioGRID) [PMID 30021884]; REEP5 (BioGRID) [PMID 33961781]; REEP6 (BioGRID) [PMID 33961781]; RIPK4 (IntAct/BioGRID) [PMID 26972000]; RLN1 (BioGRID) [PMID 33961781]; RPN1 (IntAct) [PMID 28877994]; RPRD1B (IntAct) [PMID 28877994]; RPSA (IntAct) [PMID 28877994]; RRBP1 (IntAct) [PMID 28877994]; RSPRY1 (IntAct) [PMID 28877994]; SAFB (IntAct) [PMID 28877994]; SCGB2A2 (IntAct/BioGRID) [PMID 28514442]; SDC4 (IntAct) [PMID 28877994]; SEC13 (IntAct) [PMID 28877994]; SEC23A (IntAct) [PMID 28877994]; SEC23B (IntAct) [PMID 28877994].
GPC3 interacts with SEC24C (IntAct) [PMID 28877994]; SEH1L (IntAct) [PMID 28877994]; SEMA7A (IntAct) [PMID 28877994]; SEPHS1 (IntAct) [PMID 28877994]; SEPTIN2 (IntAct) [PMID 28877994]; SEPTIN7 (IntAct) [PMID 28877994]; SERPINH1 (IntAct) [PMID 28877994]; SET (IntAct) [PMID 28877994]; SETD1A (IntAct) [PMID 28877994]; SF1 (IntAct) [PMID 28877994]; SFPQ (IntAct) [PMID 28877994]; SGF29 (IntAct) [PMID 28877994]; SGTA (IntAct) [PMID 28877994]; SH3GL1 (IntAct) [PMID 28877994]; SH3KBP1 (IntAct) [PMID 28877994]; SHKBP1 (IntAct) [PMID 28877994]; SIGLECL1 (IntAct/BioGRID) [PMID 28514442, 33961781]; SIPA1L3 (IntAct) [PMID 28877994]; SLBP (IntAct) [PMID 28877994]; SMN1 (IntAct) [PMID 28877994]; SMN2 (IntAct) [PMID 28877994]; SMTN (IntAct) [PMID 28877994]; SNRNP70 (IntAct) [PMID 28877994]; SNW1 (IntAct) [PMID 28877994]; SNX9 (IntAct) [PMID 28877994].
GPC3 interacts with SORBS1 (IntAct) [PMID 28877994]; SORBS2 (IntAct) [PMID 28877994]; SPINT1 (IntAct) [PMID 28877994]; SPTAN1 (IntAct) [PMID 28877994]; SPTBN1 (IntAct) [PMID 28877994]; SQSTM1 (IntAct) [PMID 28877994]; SRC (IntAct) [PMID 28877994]; SRRM2 (IntAct) [PMID 28877994]; SRRT (IntAct) [PMID 28877994]; SSR1 (IntAct) [PMID 28877994]; ST14 (BioGRID) [PMID 33961781]; STOML2 (IntAct) [PMID 28877994]; STON2 (IntAct) [PMID 28877994]; TAFAZZIN (IntAct/BioGRID) [PMID 26186194, 28514442]; TMEM186 (BioGRID) [PMID 33961781]; TRIM68 (BioGRID) [PMID 33961781]; TSPYL1 (IntAct/BioGRID) [PMID 28514442, 33961781]; TUB (BioGRID) [PMID 33961781]; TULP3 (BioGRID) [PMID 33187986]; ULBP1 (IntAct/BioGRID) [PMID 28514442, 33961781]; VKORC1L1 (BioGRID) [PMID 33961781]; WNT3A (HPRD) [PMID 16227623]; WNT7B (HPRD) [PMID 16227623]; XYLT2 (BioGRID) [PMID 33961781]; ZFPL1 (BioGRID) [PMID 33961781].
GPC3 interacts with ZNF460 (BioGRID) [PMID 33961781].